Organism: Homo sapiens
Source: miEAA, miRWalk GO mature

microRNAs (71):
hsa-miR-155-5p, hsa-miR-106b-5p, hsa-miR-93-5p, hsa-miR-125b-5p, hsa-miR-23b-3p, hsa-miR-615-3p, hsa-miR-146a-5p, hsa-let-7a-5p, hsa-miR-375-3p, hsa-miR-296-3p, hsa-miR-26a-5p, hsa-miR-497-5p, hsa-miR-98-5p, hsa-miR-7-5p, hsa-miR-569, hsa-miR-34a-5p, hsa-miR-186-5p, hsa-miR-18a-5p, hsa-miR-484, hsa-miR-25-3p, hsa-miR-183-5p, hsa-miR-192-5p, hsa-miR-193b-3p, hsa-miR-15b-5p, hsa-miR-9-5p,
hsa-miR-324-3p, hsa-miR-181a-5p, hsa-miR-122-5p, hsa-miR-10a-5p, hsa-miR-17-5p, hsa-miR-124-3p, hsa-let-7g-5p, hsa-miR-21-5p, hsa-miR-331-3p, hsa-miR-145-5p, hsa-miR-877-3p, hsa-miR-26b-5p, hsa-let-7c-5p, hsa-miR-491-5p, hsa-miR-590-3p, hsa-miR-24-3p, hsa-miR-425-5p, hsa-miR-378a-5p, hsa-miR-650, hsa-miR-19b-3p, hsa-miR-103a-3p, hsa-miR-17-3p, hsa-let-7b-5p, hsa-miR-335-5p, hsa-miR-100-5p,
hsa-miR-32-5p, hsa-miR-345-5p, hsa-miR-1-3p, hsa-miR-92b-3p, hsa-miR-342-5p, hsa-miR-181b-5p, hsa-miR-18a-3p, hsa-miR-92a-3p, hsa-miR-19a-3p, hsa-miR-320a-3p, hsa-miR-1236-3p, hsa-miR-128-3p, hsa-miR-340-5p, hsa-miR-16-5p, hsa-miR-215-5p, hsa-miR-1226-5p, hsa-miR-30c-5p, hsa-miR-1245a, hsa-miR-222-3p, hsa-miR-424-5p, hsa-miR-221-3p

microRNA set: GO0043966 histone h3 acetylation
